Organism: Gallus gallus
Source: Gene Ontology annotations
Aspect: cellular component
Evidence codes: IEA electronic annotation; ISS sequence or structural similarity

Genes annotated directly (3):
- CPSF6 (cleavage and polyadenylation specific factor 6): located in, ISS
- NUFIP1 (NUFIP1, FMR1 interacting protein 1): located in, IEA
- TRIM24 (tripartite motif containing 24): located in, IEA

GO term: perichromatin fibrils
Structures of variable diameter visible in the nucleoplasm by electron microscopy, mainly observed near the border of condensed chromatin. The fibrils are enriched in RNA, and are believed to be sites of pre-mRNA splicing and polyadenylylation representing the in situ form of nascent transcripts.
Identifier: GO:0005726
Parent terms: is a cellular anatomical structure; part of nuclear chromosome; part of chromatin
